EGFR downregulation
Homo sapiens, Harmonizome dataset Reactome Pathways

Link: http://www.reactome.org/PathwayBrowser/#/R-HSA-182971
Set type: pathway
Association: protein-pathway associations from curated pathways
Measurement: association by literature curation

Genes (26):
- AP2M1 (adaptor related protein complex 2 subunit mu 1)
- EGFR (epidermal growth factor receptor)
- AP2A2 (adaptor related protein complex 2 subunit alpha 2)
- EPS15L1 (epidermal growth factor receptor pathway substrate 15 like 1)
- AP2A1 (adaptor related protein complex 2 subunit alpha 1)
- SH3KBP1 (SH3 domain containing kinase binding protein 1)
- SH3GL2 (SH3 domain containing GRB2 like 2, endophilin A1)
- EPS15 (epidermal growth factor receptor pathway substrate 15)
- UBB (ubiquitin B)
- CLTA (clathrin light chain A)
- EPN1 (epsin 1)
- UBA52 (ubiquitin A-52 residue ribosomal protein fusion product 1)
- EGF (epidermal growth factor)
- AP2B1 (adaptor related protein complex 2 subunit beta 1)
- STAM2 (signal transducing adaptor molecule 2)
- UBC (ubiquitin C)
- SPRY2 (sprouty RTK signaling antagonist 2)
- GRB2 (growth factor receptor bound protein 2)
- STAM (signal transducing adaptor molecule)
- CBL (Cbl proto-oncogene)
- SPRY1 (sprouty RTK signaling antagonist 1)
- ARHGEF7 (Rho guanine nucleotide exchange factor 7)
- CDC42 (cell division cycle 42)
- HGS (hepatocyte growth factor-regulated tyrosine kinase substrate)
- AP2S1 (adaptor related protein complex 2 subunit sigma 1)
- RPS27A (ribosomal protein S27a)
